Set: PANC-04-03
Species: Homo sapiens
Database: Harmonizome dataset Sanger Dependency Map Cancer Cell Line Proteomics
Description: cell line derived from Pancreatic Carcinoma Tumour (Cell Model Passports, SIDM01137)
Link: https://cellmodelpassports.sanger.ac.uk/passports/SIDM01137
Set type: cell line
Association: gene-cell line associations by differential expression of genes across cell lines
Measurement: protein expression by mass spectrometry

Higher abundance (99):
- ABCC6 (ATP binding cassette subfamily C member 6)
- ACSL4 (acyl-CoA synthetase long chain family member 4)
- ADAM9 (ADAM metallopeptidase domain 9)
- AHRR (aryl hydrocarbon receptor repressor)
- ALAS1 (5'-aminolevulinate synthase 1)
- ALG1 (ALG1 chitobiosyldiphosphodolichol beta-mannosyltransferase)
- ANKHD1 (ankyrin repeat and KH domain containing 1)
- APOB (apolipoprotein B)
- ARFRP1 (ARF related protein 1)
- ARL6IP1 (ARL6 interacting reticulophagy regulator 1)
- ATL2 (atlastin GTPase 2)
- ATP6V0D1 (ATPase H+ transporting V0 subunit d1)
- ATRX (ATRX chromatin remodeler)
- AUP1 (AUP1 lipid droplet regulating VLDL assembly factor)
- BLOC1S1 (biogenesis of lysosomal organelles complex 1 subunit 1)
- C3 (complement C3)
- CCNB1 (cyclin B1)
- CHP1 (calcineurin like EF-hand protein 1)
- CISD2 (CDGSH iron sulfur domain 2)
- COL1A2 (collagen type I alpha 2 chain)
- DARS2 (aspartyl-tRNA synthetase 2, mitochondrial)
- DCP1A (decapping mRNA 1A)
- DENND2A (DENN domain containing 2A)
- DHRS7 (dehydrogenase/reductase 7)
- DHX15 (DEAH-box helicase 15)
- DNAJB12 (DnaJ heat shock protein family (Hsp40) member B12)
- DNAJB14 (DnaJ heat shock protein family (Hsp40) member B14)
- ERGIC2 (ERGIC and golgi 2)
- EXOC1 (exocyst complex component 1)
- FAT1 (FAT atypical cadherin 1)
- GALK1 (galactokinase 1)
- GALNT5 (polypeptide N-acetylgalactosaminyltransferase 5)
- GHITM (growth hormone inducible transmembrane protein)
- GNPDA1 (glucosamine-6-phosphate deaminase 1)
- GPRC5A (G protein-coupled receptor class C group 5 member A)
- HACD3 (3-hydroxyacyl-CoA dehydratase 3)
- HELZ (helicase with zinc finger)
- HMOX2 (heme oxygenase 2)
- HSD17B12 (hydroxysteroid 17-beta dehydrogenase 12)
- INF2 (inverted formin 2)
- ITPR3 (inositol 1,4,5-trisphosphate receptor type 3)
- LAMTOR3 (late endosomal/lysosomal adaptor, MAPK and MTOR activator 3)
- LANCL2 (LanC like glutathione S-transferase 2)
- LDLR (low density lipoprotein receptor)
- LIG1 (DNA ligase 1)
- LIPA (lipase A, lysosomal acid type)
- LOC105377329 (uncharacterized LOC105377329)
- MGST2 (microsomal glutathione S-transferase 2)
- MICAL1 (microtubule associated monooxygenase, calponin and LIM domain containing 1)
- MMGT1 (membrane magnesium transporter 1)
- MPRIP (myosin phosphatase Rho interacting protein)
- MRPL57 (mitochondrial ribosomal protein L57)
- MTHFS (methenyltetrahydrofolate synthetase)
- NCKAP1 (NCK associated protein 1)
- NID1 (nidogen 1)
- OCIAD1 (OCIA domain containing 1)
- PFKL (phosphofructokinase, liver type)
- PHLDA2 (pleckstrin homology like domain family A member 2)
- PI4K2A (phosphatidylinositol 4-kinase type 2 alpha)
- PIGG (phosphatidylinositol glycan anchor biosynthesis class G (EMM blood group))
- PTPN1 (protein tyrosine phosphatase non-receptor type 1)
- PTPN12 (protein tyrosine phosphatase non-receptor type 12)
- RAB10 (RAB10, member RAS oncogene family)
- RAB35 (RAB35, member RAS oncogene family)
- RAF1 (Raf-1 proto-oncogene, serine/threonine kinase)
- RDH11 (retinol dehydrogenase 11)
- RECQL5 (RecQ like helicase 5)
- RTN3 (reticulon 3)
- SCAMP2 (secretory carrier membrane protein 2)
- SERPINE1 (serpin family E member 1)
- SFT2D2 (SFT2 domain containing 2)
- SGPL1 (sphingosine-1-phosphate lyase 1)
- SIGIRR (single Ig and TIR domain containing)
- SIPA1 (signal-induced proliferation-associated 1)
- SLC20A2 (solute carrier family 20 member 2)
- SLC25A5 (solute carrier family 25 member 5)
- SLC2A1 (solute carrier family 2 member 1)
- SLC75A1 (solute carrier family 75 member 1)
- SLIT1 (slit guidance ligand 1)
- SPTLC2 (serine palmitoyltransferase long chain base subunit 2)
- SUN5 (Sad1 and UNC84 domain containing 5)
- SYAP1 (synapse associated protein 1)
- TECR (trans-2,3-enoyl-CoA reductase)
- TGM2 (transglutaminase 2)
- TM9SF3 (transmembrane 9 superfamily member 3)
- TM9SF4 (transmembrane 9 superfamily member 4)
- TMCO1 (transmembrane and coiled-coil domains 1)
- TMEM106B (transmembrane protein 106B)
- TMEM165 (transmembrane protein 165)
- TMEM33 (transmembrane protein 33)
- TMOD1 (tropomodulin 1)
- TMX2 (thioredoxin related transmembrane protein 2)
- TRAM1 (translocation associated membrane protein 1)
- UBE2O (ubiquitin conjugating enzyme E2 O)
- VDAC3 (voltage dependent anion channel 3)
- VPS37C (VPS37C subunit of ESCRT-I)
- WFS1 (wolframin ER transmembrane glycoprotein)
- ZDHHC13 (zDHHC palmitoyltransferase 13)
- ZNF148 (zinc finger protein 148)

Lower abundance (97):
- ADD2 (adducin 2)
- AKR1A1 (aldo-keto reductase family 1 member A1)
- AP1G2 (adaptor related protein complex 1 subunit gamma 2)
- API5 (apoptosis inhibitor 5)
- APIP (APAF1 interacting protein)
- ATG3 (autophagy related 3)
- ATL1 (atlastin GTPase 1)
- BANF1 (barrier to autointegration nuclear assembly factor 1)
- BAX (BCL2 associated X, apoptosis regulator)
- CACNA2D2 (calcium voltage-gated channel auxiliary subunit alpha2delta 2)
- CARHSP1 (calcium regulated heat stable protein 1)
- CASP8 (caspase 8)
- CD2BP2 (CD2 cytoplasmic tail binding protein 2)
- COQ6 (coenzyme Q6, monooxygenase)
- CWF19L2 (CWF19 like cell cycle control factor 2)
- DDX39B (DExD-box helicase 39B)
- DDX42 (DEAD-box helicase 42)
- DFFA (DNA fragmentation factor subunit alpha)
- DIS3 (DIS3 exosome endoribonuclease and 3'-5' exoribonuclease)
- DNAJC7 (DnaJ heat shock protein family (Hsp40) member C7)
- DNAJC8 (DnaJ heat shock protein family (Hsp40) member C8)
- DST (dystonin)
- EDF1 (endothelial differentiation related factor 1)
- EPN1 (epsin 1)
- EZH2 (enhancer of zeste 2 polycomb repressive complex 2 subunit)
- FNTB (farnesyltransferase, CAAX box, subunit beta)
- G6PC3 (glucose-6-phosphatase catalytic subunit 3)
- GATAD2A (GATA zinc finger domain containing 2A)
- GCLM (glutamate-cysteine ligase modifier subunit)
- GDAP2 (ganglioside induced differentiation associated protein 2)
- GIT1 (GIT ArfGAP 1)
- GMFB (glia maturation factor beta)
- GMPS (guanosine monophosphate synthase)
- GNL1 (G protein nucleolar 1)
- GPKOW (G-patch domain and KOW motifs)
- GPT2 (glutamic--pyruvic transaminase 2)
- HDIP1 (HDAC and MIER1 interacting protein 1)
- HESX1 (HESX homeobox 1)
- HNRNPK (heterogeneous nuclear ribonucleoprotein K)
- IFT88 (intraflagellar transport 88)
- ITGB5 (integrin subunit beta 5)
- KAT7 (lysine acetyltransferase 7)
- KRT75 (keratin 75)
- LDHB (lactate dehydrogenase B)
- LOC101926989
- LOC101928572 (uncharacterized LOC101928572)
- LRWD1 (leucine rich repeats and WD repeat domain containing 1)
- LSM14A (LSM14A mRNA processing body assembly factor)
- LSM2 (LSM2 homolog, U6 small nuclear RNA and mRNA degradation associated)
- LSM7 (LSM7 homolog, U6 small nuclear RNA and mRNA degradation associated)
- MAFA (MAF bZIP transcription factor A)
- MAFG (MAF bZIP transcription factor G)
- NAA20 (N-alpha-acetyltransferase 20, NatB catalytic subunit)
- NAV1 (neuron navigator 1)
- NFYC (nuclear transcription factor Y subunit gamma)
- NIBAN2 (niban apoptosis regulator 2)
- NLRP1 (NLR family pyrin domain containing 1)
- NRBP1 (nuclear receptor binding protein 1)
- NTMT1 (N-terminal Xaa-Pro-Lys N-methyltransferase 1)
- NUP88 (nucleoporin 88)
- PAPSS1 (3'-phosphoadenosine 5'-phosphosulfate synthase 1)
- PCYT1A (phosphate cytidylyltransferase 1A, choline)
- PEF1 (penta-EF-hand domain containing 1)
- PFAS (phosphoribosylformylglycinamidine synthase)
- POLR1C (RNA polymerase I and III subunit C)
- PPID (peptidylprolyl isomerase D)
- PPIH (peptidylprolyl isomerase H)
- PTPN11 (protein tyrosine phosphatase non-receptor type 11)
- RNF214 (ring finger protein 214)
- RPS29 (ribosomal protein S29)
- RPUSD3 (RNA pseudouridine synthase D3)
- RUVBL2 (RuvB like AAA ATPase 2)
- SARNP (SAP domain containing ribonucleoprotein)
- SF1 (splicing factor 1)
- SFSWAP (splicing factor SWAP)
- SNRPA (small nuclear ribonucleoprotein polypeptide A)
- SNRPD2 (small nuclear ribonucleoprotein D2 polypeptide)
- SNRPD3 (small nuclear ribonucleoprotein D3 polypeptide)
- SNRPE (small nuclear ribonucleoprotein polypeptide E)
- SNRPF (small nuclear ribonucleoprotein polypeptide F)
- SNX4 (sorting nexin 4)
- SOD1 (superoxide dismutase 1)
- TARDBP (TAR DNA binding protein)
- TBC1D10A (TBC1 domain family member 10A)
- THOC7 (THO complex subunit 7)
- TIA1 (TIA1 cytotoxic granule associated RNA binding protein)
- TNS3 (tensin 3)
- TRMT1 (tRNA methyltransferase 1)
- TSLIG3A (tRNA splicing ligase complex subunit 3A)
- TSSC4 (tumor suppressing subtransferable candidate 4)
- TXNDC9 (thioredoxin domain containing 9)
- UBE2A (ubiquitin conjugating enzyme E2 A)
- UBE2M (ubiquitin conjugating enzyme E2 M)
- UQCR11 (ubiquinol-cytochrome c reductase, complex III subunit XI)
- ZC3HC1 (zinc finger C3HC-type containing 1)
- ZNF318 (zinc finger protein 318)
- ZRANB2 (zinc finger RANBP2-type containing 2)
